Organism: Homo sapiens
Source: Human Reference Atlas ASCT+B tables
Organ: heart

Gene markers (2):
- CD34 (CD34 molecule)
- VIM (vimentin)

Cell type: telocyte (interstitial like cell of cajal), heart
Located in: cardiac muscle of right atrium; cardiac muscle of left atrium; left ventricle myocardium; cardiac muscle tissue of interventricular septum; right ventricle myocardium; moderator band
